Organism: Homo sapiens
Source: Harmonizome dataset Pathway Commons Protein-Protein Interactions
Set type: interacting protein
Association: protein-protein associations from low-throughput or high-throughput protein-protein interaction data
Measurement: association by data aggregation

Genes (1):
MYC

Gene list: GALR3
galanin receptor 3. The neuropeptide galanin modulates a variety of physiologic processes including cognition/memory, sensory/pain processing, hormone secretion, and feeding behavior. The human galanin receptors are G protein-coupled receptors that functionally couple to their intracellular effector through distinct signaling pathways. GALR3 is found in many tissues and may be expressed as 1.4-, 2.4-, and 5-kb transcripts [provided by RefSeq, Jul 2008] (NCBI Entrez Gene Database, 8484)
Link: http://www.ncbi.nlm.nih.gov/gene/8484
